Gene set: hsa-miR-34c-3p
Species: Homo sapiens
Database: Harmonizome dataset TargetScan Predicted Nonconserved microRNA Targets
Link: http://www.targetscan.org/cgi-bin/targetscan/vert_70/targetscan.cgi?mirg=hsa-miR-34c-3p
Set type: microRNA
Association: target gene-microRNA associations predicted using nonconserved miRNA seed sequences
Measurement: association by computational motif search

Genes (326):
ADCYAP1, CCDC148, TAF1B, NIPSNAP3B, DNAH5, PPP5D1P, CATSPERE, PEX7, DEPDC1B, DOCK4, TNKS2, MAGEB4, KCNMB3, PLK4, SMC6, CXADR, COPS8, TBC1D24, HOXA13, OTUD3, PAK2, DHX35, GGPS1, DMRTA1, TMEM123,
CYBB, SP100, RBBP8, MATR3, CWC15, TMEM33, FCHO2, SLC26A9, DCAF4L1, LYST, CCDC144NL, MTPAP, KCTD1, PPIP5K2, NPL, HACD1, MTMR6, UGT2A3, PRSS23, STEAP2, PUF60, PCNX4, SPATA22, ZNF557, HAPSTR1,
DNAAF6, GBE1, RNF19A, RGS20, FBXO5, RHOBTB3, UBE2W, ZNF106, APC, SOCS4, ZNF682, PTGER4, CILP, BAAT, EPDR1, CA13, RUFY3, WDFY1, NHEJ1, WDR76, DCBLD2, ATAD3C, POU2F3, C6orf118, CAPRIN1,
PEG3, TMEM200A, FAR1, YWHAQ, TCAIM, SLC8A1, AICDA, PLEKHG7, RTKN2, MED23, HDDC2, PTPN20, TRPM1, RNF114, ATG4C, ZNF69, CLN8, CAB39L, USP53, SHCBP1, RTL9, PPP1CC, CCDC144A, PDX1, HERC5,
HHEX, NUP42, LYLDT1, ZNF257, CTSS, FCRL6, TMEM163, RNF128, BTBD7, RTN3, ELOVL2, RABGAP1, TUBGCP4, TMEM268, CSGALNACT2, CFAP97, C9orf40, PCDH7, TTC3, GPI, CCDC88A, PEAR1, SMARCD2, FRRS1, ATP11C,
ADAMTS9, LAPTM5, ZNF587, P2RY4, HINT3, KRTAP2-4, ALDH1A3, SUCO, SRSF10, ZNF417, ZWINT, AKTIP, TMEM168, RBM8A, SVIP, EIF4E3, NAB1, PTPN1, ZNF615, FNDC4, PGRMC1, ZNF597, FANCM, ZNF280D, CLCA4,
PABIR2, FUT2, MRPL42, ARMC8, YTHDC2, CCPG1, GRAMD2B, CXCR2, SLC10A7, DMRTB1, ECT2, ANGPTL5, CNGB1, MBL2, PI15, C3orf52, CFL2, PCDHB3, SYPL1, MYCT1, CAMK4, FNDC7, TRAPPC11, GPR137C, PIGN,
FBXO34, FAM229B, SLC35E2A, LYSET, MTRNR2L1, FAM133B, ASTN2, CAPN1, UTY, MYSM1, MAGI3, ZNF326, CD302, TIPARP, BCLAF1, DNMT1, YPEL2, TRAF5, MTF2, C16orf54, SYNPR, SLC39A9, MAP4K5, JAM3, FBXL14,
PCDH11X, COX11, RTN4IP1, SLC9A6, NKIRAS1, LY75-CD302, PRUNE2, FDCSP, MAGEB3, MAML2, PTCHD4, IAPP, FCRL4, L3HYPDH, SPOCK1, TARS3, WASHC2C, PPM1A, SLC12A1, DSG1, RASGRP1, KCNAB3, MESD, CHM, DNAJC16,
CELF1, G2E3, SETD3, MYOZ2, FUT9, IFT38, WDR73, PIEZO2, TDRD6, PWWP2A, COBLL1, WASHC2A, ALKBH8, LANCL2, ZNF440, DLC1, ZNF155, DCT, NDUFC1, KIF2A, PDIK1L, IL1A, SDE2, DNAJC12, GRM3,
AP3M1, TRAPPC6B, ADAMTS3, ZNF77, GCOM1, DDHD1, SCYL3, CXCL12, SMC4, PLEKHA1, PHIP, CCP110, MSL1, EFR3A, BEST2, PM20D2, STX3, COMMD3-BMI1, SNCA, BMI1, SCRN3, DST, FRMD7, ZNF800, CTNNA1,
CBX8, ANKRD6, ABCC9, TMBIM4, GLCCI1, NIPSNAP1, DENND6A, PPP1R15B, ZNF84, CCDC170, COLGALT1, CFAP221, FLT1, LYRM2, PUS7L, LRIF1, PLCL1, CYP4F3, ZHX1, RCCD1, PIK3C2B, IPMK, USP31, DUSP22, NARS1,
GLUL, KLHL14, PRP4K, PAX3, F2RL2, KITLG, UHMK1, DMRT1, CHCHD1, PLEKHB2, WBP2NL, RPL37, TTC9, TM7SF3, SMAD4, HS3ST5, C1QTNF3, ZNF264, SYNJ2, CD28, GATA3, PGGT1B, IRAK4, SERAC1, MMP8,
FERRY3
